Set: sensory neuron axon guidance (GO:0097374)
Species: Danio rerio
Database: FishEnrichr library GO Biological Process GeneRIF
Set type: genes linked to the term through PubMed papers that mention both

Genes (9):
anos1a, col4a5, col4a6, cyfip2, nrp1a, nrp2b, rab7a, robo2, top2b
